embryonic viscerocranium morphogenesis
Canis lupus familiaris, Gene Ontology annotations

The process in which the anatomical structures of the viscerocranium are generated and organized during the embryonic phase. The viscerocranium is the part of the skull comprising the facial bones.

Identifier: GO:0048703
Synonyms: embryonic pharyngeal skeleton morphogenesis
Parent terms: is a embryonic morphogenesis; part of embryonic cranial skeleton morphogenesis
Aspect: biological process
Evidence codes: IBA biological aspect of ancestor; IEA electronic annotation

Genes annotated directly (3):
- MTHFD1L (methylenetetrahydrofolate dehydrogenase (NADP+ dependent) 1 like): involved in, IEA
- NIPBL (NIPBL cohesin loading factor): involved in, IBA; IEA
- LHX1 (LIM homeobox 1): involved in, IEA
